# GELDANAMYCIN

Organism: Homo sapiens
Source: DGIdb

Targets (14):
- ATAD5 (ATPase family AAA domain containing 5): DTC
- CD28 (CD28 molecule): NCI
- CDC37 (cell division cycle 37, HSP90 cochaperone): DTC
- CEL (carboxyl ester lipase): NCI
- EGFR (epidermal growth factor receptor): PharmGKB
- FCGR3A (Fc gamma receptor IIIa): NCI
- FCGR3B (Fc gamma receptor IIIb): NCI
- FLT3 (fms related receptor tyrosine kinase 3): NCI
- HIF1A (hypoxia inducible factor 1 subunit alpha): NCI
- HSP90AA1 (heat shock protein 90 alpha family class A member 1): DTC
- HSP90AB1 (heat shock protein 90 alpha family class B member 1): inhibitor; DTC, GuideToPharmacology
- MYOD1 (myogenic differentiation 1): NCI
- PLAU (plasminogen activator, urokinase): NCI
- VIM (vimentin): NCI
